positive regulation of fibroblast proliferation
Sus scrofa, Gene Ontology annotations

Any process that activates or increases the frequency, rate or extent of multiplication or reproduction of fibroblast cells.

Identifier: GO:0048146
Synonyms: up regulation of fibroblast proliferation; up-regulation of fibroblast proliferation; upregulation of fibroblast proliferation
Parent terms: is a positive regulation of cell population proliferation; is a regulation of fibroblast proliferation
Regulates: positively regulates fibroblast proliferation
Aspect: biological process
Evidence codes: IDA direct assay; IEA electronic annotation; ISS sequence or structural similarity

Genes annotated directly (3):
- AQP1 (aquaporin 1): involved in, IEA; ISS
- MYC (MYC proto-oncogene, bHLH transcription factor): involved in, IEA; ISS
- PLA2G1B (phospholipase A2 group IB): involved in, IDA PMID:1918029; IEA

Genes annotated directly: involved in, IEA (17):
PDGFRA PDGFC CDK6 WNT5A CDKN1A WNT2 FN1 E2F1 CDK4 DDR2 DHX9 EREG CD74 WNT1 PDGFB PML MIF
